ABalpappaa
Caenorhabditis elegans, WormBase anatomy annotations

embryonic cell

Identifier: WBbt:0006051
Parent terms: is a embryonic cell

Genes expressed here (4):
- hcp-3 (Histone H3-like centromeric protein hcp-3): uncertain, WBPaper00005281
- nhr-2 (Nuclear hormone receptor family member nhr-2): uncertain, WBPaper00002779
- elt-6 (Transcription factor elt-6): WBPaper00004833
- egl-18 (Putative transcription factor egl-18): WBPaper00004833

Genes expressed here: WBPaper00040986 (6):
ceh-41 nhr-49 myrf-2 saeg-2 R144.3 ceh-36

Genes expressed here: enriched, WBPaper00061340 (299):
mcm-4 ung-1 klp-19 M03B6.4 C46C11.4 ule-2 erh-2 Y4C6B.1 zen-4 C40A11.6 sws-1 hyls-1 Y106G6H.14 spdl-1 phat-3 erl-1 ceh-45 T16A1.10 his-24 egl-1 dnj-27 com-1 F53B2.8 F54D5.9 W04A8.1
M01D1.12 pch-2 T10E9.2 cdl-1 F49E11.2 crb-1 Y45G5AM.7 duxl-1 rfc-1 ctf-8 mdf-2 rfc-4 pold-2 F40G9.5 fubl-1 fbxb-45 smo-1 eya-1 rsa-2 sld-2 bath-10 sas-4 aspm-1 JC8.7 ceh-34
Y71F9AL.7 fbxb-66 B0285.3 C40A11.2 clpf-1 pcn-1 smu-1 smc-4 C50F4.6 igcm-4 hcp-6 C40A11.3 JC8.4 sre-36 T28C6.3 Y75B8A.18 C05B5.4 egl-46 hrpa-1 cyp-44A1 gadr-3 set-2 top-2 T12G3.4 elo-6
F40G9.15 Y94H6A.3 ctf-18 lin-35 set-1 cdk-7 F33H2.3 rfc-3 ztf-11 lipl-7 F26F4.8 cdk-1 gmn-1 gcna-1 C29E4.12 fbxb-77 T05H4.11 fbxb-37 Y47G6A.31 ndc-80 hlh-14 sto-1 chaf-1 efl-1 fbxc-25
W01C8.5 tost-1 mis-12 hpo-12 czw-1 hcp-4 C03C10.2 lgc-27 mcm-7 ugt-11 fbxc-36 tpxl-1 C05D10.4 F48E3.6 attf-2 hcp-2 nop-1 T05H10.4 citk-2 srlf-27 lin-53 Y106G6H.16 pif-1 Y51H7C.10 Y51H7C.15
cest-17 grl-11 citk-1 his-7 pafo-1 swsn-2.2 nuc-1 psf-2 ced-11 lim-7 pcaf-1 C09G4.4 sas-5 lam-3 bmk-1 fbxl-2 hil-3 fbxb-88 ZK930.6 str-81 him-10 Y17G9B.11 Y46G5A.7 wapl-1 csa-1
mat-3 C24H12.1 fat-4 cyb-3 F28B4.4 pha-4 snr-3 fbxb-41 C08F1.10 glit-1 ate-1 rga-4 T02E9.5 div-1 ZK836.3 pis-1 mix-1 knl-1 unc-61 ZK899.2 T26C12.3 fcd-2 slc-17.2 mes-4 spd-2
T04H1.5 dmd-5 egl-44 shc-2 ham-1 T04D1.2 bath-38 smc-5 C45B11.6 spig-12 lon-2 F17A9.4 F33H2.6 knl-2 skr-21 grsp-2 vps-33.2 rba-1 cdt-1 C07B5.8 cpsf-3 K11G12.6 tofu-6 skpt-1 T20G5.8
Y66D12A.24 F26E4.7 zip-4 F58H1.7 cyb-1 F40F4.7 ced-8 hlh-3 air-2 pms-2 toe-2 ect-2 C05A9.2 T28B8.1 sgo-1 C40A11.4 rpa-1 tsp-9 R05D11.9 tass-1 plk-1 C08B11.9 ify-1 exc-7 sas-7
K10D6.4 phf-5 T25B2.1 bub-1 Y39G10AR.9 F36H5.13 brd-1 F14B4.1 nhr-11 skr-20 fbxc-34 inx-2 pop-1 his-32 R05D3.8 sfxn-2 T27F7.12 T28C6.10 ZK643.2 igcm-3 cec-5 Y69A2AR.28 mob-3 Y75B8A.23 Y95D11A.3
snpc-3.4 pri-1 C53C11.5 cks-1 zeel-1 tsp-13 pri-2 lin-17 tsr-2 acs-4 R04E5.9 his-3 nhx-6 fbxc-51 pir-2 ran-1 Y37E11AL.3 F53H1.4 hcp-1 ZK512.1 hil-2 fbxb-70 F54E7.9 Y54G9A.9 ttr-54
cec-3 Y46G5A.8 kbp-2 eak-4 atz-1 swsn-9 F53B2.5 Y47D3A.1 psf-3 C48D1.1 cyd-1 cav-1 F40G9.6 wee-1.3 htz-1 fzy-1 cye-1 polk-1 fbxl-5 hlh-2 orc-1 cpf-1 rabr-1 C39B5.2
